# mmu-miR-106b-5p (part 2 of 2)

Organism: Mus musculus
Source: DIANA-TarBase v9

Targets supported by HITS-CLIP, continued:
Ncbp3, Nceh1, Nck1, Nck2, Nckap1, Nckap1l, Ncln, Ncoa1, Ncoa2, Ncoa3, Ncoa5, Ncoa6, Ncoa7, Ncor1, Ncor2, Ncstn, Ndc1, Nde1, Ndel1, Ndfip1, Ndfip2, Ndrg2, Ndrg3, Ndrg4, Ndst1,
Ndufa3, Ndufa5, Ndufa6, Ndufab1, Ndufaf3, Ndufaf4, Ndufb2, Ndufb9, Ndufc1, Ndufc2, Ndufs1, Ndufs2, Ndufs4, Ndufs6, Ndufs7, Ndufv2, Ndufv3, Nebl, Necap1, Nedd1, Nedd4, Nedd4l, Nedd8, Nedd9, Nek1,
Nek2, Nek4, Nek7, Nek9, Nelfa, Nelfb, Nelfcd, Nemp1, Net1, Neu3, Nf1, Nfat5, Nfatc1, Nfatc2, Nfatc3, Nfe2l1, Nfe2l2, Nfia, Nfic, Nfil3, Nfix, Nfkb1, Nfkbia, Nfkbiz, Nfrkb,
Nfu1, Nfx1, Nfya, Nfyb, Ngdn, Ngrn, Nhlrc2, Nhlrc3, Niban1, Niban2, Nicn1, Nid1, Nif3l1, Nin, Nipa2, Nipbl, Nipsnap3b, Nisch, Nit1, Nit2, Nkap, Nkrf, Nktr, Nlk, Nln,
Nlrc5, Nlrp10, Nlrx1, Nmd3, Nme1, Nme1-nme2, Nme4, Nmi, Nmnat1, Nmnat3, Nmrk2, Nmt1, Noazfp, Noc2l, Noc4l, Noct, Nol10, Nol11, Nol4l, Nol7, Nol8, Nolc1, Nom1, Nop14, Nop16,
Nop53, Nop56, Nop58, Nop9, Nosip, Notch1, Notch2, Notch3, Npas2, Npat, Npc1, Npepl1, Npepps, Nphp3, Nploc4, Npm1, Nppa, Nprl2, Nptn, Nr1h2, Nr1h3, Nr2c1, Nr2c2, Nr3c1, Nr3c2,
Nr4a1, Nr4a2, Nr4a3, Nr6a1, Nrap, Nras, Nrbp1, Nrdc, Nrde2, Nrip1, Nrn1, Nrp1, Nrp2, Nrros, Nsd1, Nsd2, Nsd3, Nsfl1c, Nsg2, Nsmaf, Nsrp1, Nsun4, Nsun6, Nt5dc1, Nt5dc3,
Ntan1, Ntng2, Nub1, Nucks1, Nucleolin, Nudcd2, Nudcd3, Nudt2, Nudt4, Nudt5, Nufip2, Numa1, Numb, Nup107, Nup133, Nup153, Nup155, Nup160, Nup188, Nup205, Nup210, Nup214, Nup35, Nup37, Nup42,
Nup43, Nup50, Nup58, Nup85, Nup88, Nup98, Nusap1, Nvl, Nxf1, Nxpe2, Nxpe3, Nxt2, Oard1, Oas2, Oas3, Oat, Obi1, Obscn, Obsl1, Ociad1, Ocrl, Ofd1, Oga, Ogdh, Ogfod2,
Ogfr, Ogfrl1, Ogn, Ogt, Oip5, Olfm1, Olfml2b, Olfml3, Opa1, Optn, Orai1, Orai3, Orc2, Orc5, Orc6, Ormdl1, Ormdl3, Osbp, Osbp2, Osbpl11, Osbpl2, Osbpl3, Osbpl8, Osbpl9, Ostc,
Ostf1, Ostm1, Otub1, Otud1, Otud4, Otud6b, Otud7b, Otulin, Ovca2, Oxa1l, Oxct1, Oxr1, Oxsm, Oxsr1, P2rx4, P2ry1, P2ry10, P2ry10b, P2ry12, P2ry6, P4ha1, P4hb, Pabpc1, Pacs1, Pacs2,
Pacsin2, Pacsin3, Paf1, Pafah1b1, Pafah1b2, Pafah1b3, Pag1, Paics, Paip1, Paip2, Paip2b, Pak1ip1, Pak2, Pakap, Palb2, Pald1, Palld, Pals1, Pam, Pan2, Pan3, Pank1, Pank2, Pank3, Panx1,
Papola, Papolg, Papss1, Paqr7, Paqr9, Pard3, Pard6b, Parm1, Parn, Parp1, Parp10, Parp11, Parp14, Parp3, Parp4, Parp6, Parp8, Parpbp, Parvb, Parvg, Patj, Patl1, Patz1, Pax5, Paxbp1,
Paxip1, Pbk, Pbrm1, Pbx2, Pcbp1, Pcbp2, Pcca, Pccb, Pcdh7, Pcdhga1, Pcf11, Pcgf2, Pcgf3, Pcgf5, Pcid2, Pcif1, Pclaf, Pcm1, Pcmt1, Pcmtd1, Pcmtd2, Pcnp, Pcnt, Pcnx1, Pcp4l1,
Pcx, Pcyox1, Pcyt1a, Pcyt1b, Pcyt2, Pdcd11, Pdcd1lg2, Pdcd4, Pdcd6ip, Pdcd7, Pdcl, Pde12, Pde2a, Pde3a, Pde3b, Pde4a, Pde4b, Pde4d, Pde4dip, Pde5a, Pde6d, Pde7a, Pde8a, Pdgfa, Pdgfb,
Pdgfra, Pdha1, Pdhx, Pdia3, Pdia4, Pdia6, Pdik1l, Pdk1, Pdk2, Pdk3, Pdk4, Pdlim5, Pdp2, Pdpk1, Pdpr, Pds5a, Pds5b, Pdxdc1, Pdxk, Pdzd8, Pea15a, Peak1, Pecr, Pef1, Peli1,
Pelp1, Pepd, Per1, Per3, Pex11b, Pex14, Pex3, Pex6, Pfas, Pfdn1, Pfdn5, Pfkfb2, Pfkfb3, Pfkfb4, Pfkl, Pfkm, Pfkp, Pfn1, Pfn2, Pgam1, Pgam2, Pgap2, Pgap4, Pgbd1, Pgd,
Pggt1b, Pgls, Pglyrp2, Pgm1, Pgm2l1, Pgm3, Pgm5, Pgp, Pgrmc2, Pgs1, Phactr2, Phactr4, Phaf1, Phc2, Phc3, Phf1, Phf10, Phf11c, Phf12, Phf2, Phf20, Phf20l1, Phf21a, Phf3, Phf5a,
Phf6, Phip, Phka1, Phka2, Phkb, Phldb1, Phlpp2, Phtf1, Phtf2, Phyh, Pi4k2a, Pi4k2b, Pi4ka, Pi4kb, Pias1, Pias2, Pibf1, Pick1, Piezo1, Pif1, Piga, Pigf, Pigg, Pign, Pigo,
Pigu, Pigx, Pik3ap1, Pik3c2a, Pik3c2b, Pik3ca, Pik3cb, Pik3cd, Pik3cg, Pik3r1, Pik3r4, Pikfyve, Pim1, Pim3, Pink1, Pinx1, Pip4k2a, Pip4k2b, Pip4k2c, Pip4p1, Pip4p2, Pip5k1a, Pip5k1b, Pip5k1c, Pir,
Pirb, Pirt, Pisd, Pithd1, Pitpna, Pitpnb, Pitpnc1, Pitpnm2, Pitrm1, Piwil2, Pja2, Pkd1, Pkm, Pkn1, Pkn2, Pknox1, Pkp2, Pkp4, Pla2g15, Pla2g4a, Pla2g6, Plaa, Plaat3, Plag1, Plagl2,
Plaur, Plbd1, Plcb3, Plcd1, Plce1, Plcg1, Plcl1, Plcl2, Plcxd2, Plec, Plekha1, Plekha2, Plekha3, Plekha7, Plekha8, Plekhf2, Plekhj1, Plekhm1, Plekhm2, Plekhm3, Plekho2, Plin2, Plin3, Plin4, Plk2,
Plk4, Plod2, Plpp5, Plrg1, Pls3, Plscr3, Pltp, Plxdc1, Plxdc2, Plxna1, Plxna3, Plxnb1, Plxnb2, Plxnc1, Plxnd1, Pm20d2, Pmaip1, Pmepa1, Pmf1, Pml, Pmm2, Pmpca, Pmpcb, Pms2, Pnisr,
Pnkd, Pnn, Pno1, Pnpla2, Pnpla7, Pnpla8, Pnpo, Pnpt1, Pnrc1, Podxl, Pofut1, Pofut4, Pogk, Poglut1, Poglut3, Pogz, Pola1, Pola2, Pold3, Poldip2, Poldip3, Pole, Pole2, Pole3, Pole4,
Polg, Polh, Polk, Poll, Polm, Polr1a, Polr1e, Polr2a, Polr2b, Polr2g, Polr2h, Polr2j, Polr2m, Polr3a, Polr3b, Polr3c, Polr3e, Polr3f, Polr3g, Polr3k, Pom121, Pomk, Pomp, Pon2, Pot1a,
Pou2af1, Pou2f1, Pou6f1, Ppa1, Ppara, Ppard, Ppargc1b, Ppat, Ppfia1, Ppfibp1, Ppig, Ppil3, Ppil4, Ppip5k2, Ppm1a, Ppm1f, Ppm1g, Ppm1h, Ppm1k, Ppme1, Ppp1ca, Ppp1cb, Ppp1r10, Ppp1r12a, Ppp1r12b,
Ppp1r12c, Ppp1r13b, Ppp1r14c, Ppp1r16b, Ppp1r18, Ppp1r2, Ppp1r21, Ppp1r37, Ppp1r3a, Ppp1r3b, Ppp1r3e, Ppp1r3f, Ppp1r7, Ppp1r9a, Ppp2ca, Ppp2cb, Ppp2r1a, Ppp2r1b, Ppp2r2a, Ppp2r3a, Ppp2r3c, Ppp2r5c, Ppp2r5d, Ppp3ca, Ppp3cb,
Ppp3cc, Ppp3r1, Ppp4c, Ppp4r1, Ppp4r3a, Ppp4r3b, Ppp6c, Ppp6r1, Ppp6r3, Ppt1, Pptc7, Pqbp1, Prag1, Prc1, Prcp, Prdm1, Prdm16, Prdm2, Prdm4, Prdm5, Prdx2, Prdx5, Prdx6, Prelid3b, Prep,
Prepl, Prex1, Prim1, Prkaa1, Prkaa2, Prkab2, Prkacb, Prkag1, Prkag2, Prkar1a, Prkar2a, Prkca, Prkcb, Prkcd, Prkce, Prkch, Prkci, Prkd2, Prkd3, Prkdc, Prkg1, Prkx, Prmt2ip, Prmt5, Prmt6,
Prnp, Prorsd1, Pros1, Prpf18, Prpf19, Prpf38a, Prpf39, Prpf40a, Prpf4b, Prpf6, Prps1, Prps2, Prr11, Prr12, Prr13, Prr14, Prr14l, Prr15, Prr5, Prrc2a, Prrc2b, Prrc2c, Prrg1, Prune2, Psap,
Psd4, Pskh1, Psma1, Psma2, Psma3, Psma7, Psmb10, Psmb2, Psmb4, Psmb5, Psmb7, Psmb8, Psmb9, Psmc1, Psmc2, Psmc6, Psmd11, Psmd12, Psmd13, Psmd2, Psmd3, Psmd4, Psmd5, Psmd6, Psme1,
Psme2b, Psme3, Psme4, Psmf1, Pspc1, Pstpip2, Ptar1, Ptbp1, Ptbp2, Ptbp3, Ptcd1, Ptcd3, Ptch1, Ptdss1, Ptdss2, Pten, Ptger2, Ptger4, Ptgfrn, Ptgr1, Ptgr2, Ptk2, Ptma, Ptp4a1, Ptp4a3,
Ptpa, Ptpn1, Ptpn11, Ptpn12, Ptpn13, Ptpn2, Ptpn21, Ptpn22, Ptpn23, Ptpn3, Ptpn4, Ptpn7, Ptpra, Ptprc, Ptpre, Ptprj, Ptprk, Ptpro, Ptprs, Ptrh2, Pts, Pttg1ip, Puf60, Pum1, Pum2,
Pura, Purb, Pus10, Pvr, Pwwp2a, Pwwp3a, Pxk, Pxn, Pygb, Pygm, Pygo2, Pym1, Qars1, Qki, Qpctl, Qrich1, Qser1, Qsox1, R3hcc1l, R3hdm1, R3hdm2, Rab10, Rab11a, Rab11b, Rab11fip2,
Rab11fip3, Rab11fip5, Rab12, Rab14, Rab18, Rab1a, Rab1b, Rab21, Rab22a, Rab23, Rab27a, Rab2a, Rab2b, Rab33b, Rab37, Rab3a, Rab3gap1, Rab3gap2, Rab3il1, Rab43, Rab5b, Rab5c, Rab6a, Rab6b, Rab7,
Rab8b, Rabac1, Rabep1, Rabgap1, Rabgap1l, Rabggta, Rabggtb, Rabif, Rabl2, Rac1, Racgap1, Rack1, Rad17, Rad18, Rad21, Rad23b, Rad50, Rad51ap1, Rad51b, Rad51c, Rad54b, Rad54l, Rad54l2, Rai1, Rala,
Ralbp1, Ralgapa1, Ralgapa2, Ralgapb, Ralgps1, Raly, Ranbp1, Ranbp10, Ranbp2, Ranbp9, Rap1b, Rap1gap2, Rap1gds1, Rap2b, Rap2c, Rapgef1, Rapgef2, Rapgef4, Rapgef6, Raph1, Rara, Rars1, Rars2, Rasa1, Rasa2,
Rasa3, Rasd1, Rasgef1a, Rasgef1b, Rasgrp1, Rasgrp3, Rasl11b, Rassf2, Rassf3, Rassf5, Raver1, Rb1, Rb1cc1, Rbbp6, Rbbp7, Rbbp9, Rbfa, Rbl1, Rbl2, Rbm12, Rbm12b2, Rbm14, Rbm15, Rbm15b, Rbm20,
Rbm22, Rbm24, Rbm25, Rbm26, Rbm27, Rbm33, Rbm34, Rbm38, Rbm39, Rbm43, Rbm4b, Rbm5, Rbms1, Rbmx, Rbmx2, Rbpj, Rbsn, Rc3h1, Rc3h2, Rcan1, Rcan3, Rcc1, Rcc2, Rce1, Rcn1,
Rcn2, Rcor1, Rcor3, Rdm1, Rdx, Reck, Reep3, Reep4, Reep5, Rel, Rela, Relch, Rell1, Rere, Resf1, Rest, Retreg1, Retreg2, Retreg3, Rev1, Rev3l, Rexo1, Rexo2, Rfc1, Rfc3,
Rflnb, Rfwd3, Rfx3, Rfx7, Rgcc, Rgl2, Rgs12, Rgs16, Rgs19, Rgs2, Rgs5, Rhbdd1, Rhbdf2, Rhbdl1, Rhno1, Rhob, Rhobtb1, Rhobtb2, Rhoc, Rhof, Rhoq, Rhot2, Ric1, Ric8b, Rictor,
Rif1, Rigi, Rilp, Rimoc1, Rin2, Rinl, Rint1, Riok3, Ripk1, Ripor2, Rlf, Rlim, Rmc1, Rmdn1, Rmdn3, Rmi2, Rmnd5a, Rmnd5b, Rnaseh2a, Rnaseh2b, Rnd3, Rnf10, Rnf103, Rnf11, Rnf111,
Rnf114, Rnf115, Rnf122, Rnf13, Rnf138, Rnf139, Rnf141, Rnf144b, Rnf145, Rnf146, Rnf149, Rnf150, Rnf152, Rnf157, Rnf168, Rnf169, Rnf19a, Rnf19b, Rnf2, Rnf213, Rnf216, Rnf220, Rnf26, Rnf34, Rnf38,
Rnf4, Rnf40, Rnf41, Rnf44, Rnf6, Rnf8, Rnft1, Rnh1, Rnmt, Rnpep, Rnpepl1, Ro60, Rock1, Rock2, Ror1, Rora, Rp1, Rp2, Rpa1, Rpa2, Rpa3, Rpe, Rpf1, Rpf2, Rpl18a,
Rpl22, Rpl23, Rpl31, Rpl37a, Rpl3l, Rpl4, Rpl7l1, Rpl9, Rpn1, Rpn2, Rpp38, Rprd1b, Rprd2, Rps13, Rps19bp1, Rps20, Rps26, Rps27l, Rps3, Rps6ka1, Rps6ka3, Rps6ka4, Rps6ka5, Rps6kc1, Rrad,
Rraga, Rragc, Rragd, Rras2, Rreb1, Rrm1, Rrm2, Rrn3, Rrp1, Rrp1b, Rsad2, Rsbn1, Rsbn1l, Rsf1, Rsl1d1, Rspry1, Rsrc1, Rsrc2, Rsrp1, Rsu1, Rtca, Rtcb, Rtf1, Rtn3, Rtn4,
Rtn4rl1, Rtp4, Rtraf, Rttn, Rubcn, Rubcnl, Rufy2, Rundc1, Runx1, Runx1t1, Runx2, Runx3, Ruvbl2, Rwdd4a, Rxrg, Ryk, Ryr2, S100pbp, S1pr1, S1pr2, Sacm1l, Sacs, Sall4, Samd10, Samd12,
Samd8, Samd9l, Samhd1, Samm50, Samtor, Sanbr, Sap130, Sap30, Sar1a, Sar1b, Sars1, Sart1, Sash1, Sash3, Sass6, Sat1, Satb1, Sav1, Sbds, Sbf1, Sbf2, Sbno1, Sc5d, Scaf11, Scaf4,
Scaf8, Scai, Scamp2, Scamp5, Scarb2, Sccpdh, Scd2, Scfd1, Scfd2, Schip1, Scml4, Scn4a, Scn5a, Scoc, Scrn3, Scube2, Scyl1, Scyl2, Sdad1, Sdc4, Sdcbp, Sdccag8, Sdf2, Sdhaf1, Sdhaf2,
Sdhb, Sdhd, Sdsl, Sec11a, Sec14l1, Sec14l2, Sec16a, Sec22a, Sec22c, Sec23a, Sec23b, Sec23ip, Sec24a, Sec24c, Sec24d, Sec31b, Sec61b, Sec62, Sec63, Secisbp2l, Seh1l, Sel1l, Selenbp1, Selenoi, Selenop,
Selenos, Selenot, Sell, Selp, Sema4a, Sema4b, Sema4d, Sema4f, Sema6d, Sema7a, Senp1, Senp2, Senp5, Senp6, Senp7, Sephs1, Sept2, Septin10, Septin11, Septin2, Septin5, Septin6, Septin7, Septin9, Serbp1,
Serhl, Serinc1, Serinc3, Serinc5, Serp1, Serpina3g, Serpinb6a, Serpinb6b, Serpine1, Serpinh1, Sertad1, Sertad2, Sesn1, Sesn2, Sesn3, Sestd1, Setbp1, Setd1b, Setd2, Setd5, Setd7, Setdb1, Setx, Sf1, Sf3b1,
Sf3b3, Sf3b4, Sf3b6, Sfi1, Sfmbt2, Sfpq, Sft2d2, Sft2d3, Sgcb, Sgk1, Sgk3, Sgms1, Sgpp1, Sh2b3, Sh2d1a, Sh3bgrl, Sh3bp2, Sh3gl1, Sh3gl3, Sh3glb1, Sh3glb2, Sh3kbp1, Sh3pxd2a, Sh3rf1, Shank3,
Sharpin, Shb, Shc4, Shcbp1, Shisa5, Shmt1, Shmt2, Shoc2, Shprh, Shq1, Shtn1, Siah2, Sidt2, Sigmar1, Sik1, Sik2, Sik3, Sike1, Sin3a, Sin3b, Sipa1l1, Sipa1l3, Sirpa, Sirt1, Sirt2,
Sirt4, Sirt7, Ski, Skic3, Skida1, Skil, Skp1, Sla, Slain1, Slain2, Slamf6, Slamf7, Slbp, Slc10a3, Slc11a1, Slc11a2, Slc12a2, Slc12a6, Slc12a7, Slc15a4, Slc16a1, Slc16a10, Slc16a3, Slc16a6, Slc17a8,
Slc18a2, Slc19a2, Slc20a2, Slc22a23, Slc23a2, Slc25a10, Slc25a11, Slc25a12, Slc25a13, Slc25a17, Slc25a20, Slc25a22, Slc25a23, Slc25a24, Slc25a25, Slc25a26, Slc25a28, Slc25a30, Slc25a32, Slc25a35, Slc25a36, Slc25a37, Slc25a4, Slc25a40, Slc25a42,
Slc25a44, Slc25a46, Slc25a5, Slc25a51, Slc26a2, Slc29a2, Slc29a3, Slc2a1, Slc2a3, Slc2a6, Slc30a1, Slc30a4, Slc30a5, Slc30a6, Slc30a7, Slc30a9, Slc31a1, Slc31a2, Slc33a1, Slc35a1, Slc35a2, Slc35a3, Slc35a5, Slc35b1, Slc35b2,
Slc35b3, Slc35b4, Slc35c1, Slc35d3, Slc35e1, Slc35f5, Slc35f6, Slc35g1, Slc35g2, Slc35h1, Slc36a1, Slc36a4, Slc37a2, Slc37a3, Slc38a1, Slc38a2, Slc38a4, Slc38a7, Slc38a9, Slc39a10, Slc39a6, Slc39a9, Slc41a1, Slc41a2, Slc43a2,
Slc44a2, Slc45a4, Slc48a1, Slc49a4, Slc4a11, Slc4a1ap, Slc4a2, Slc4a3, Slc4a7, Slc50a1, Slc52a2, Slc5a3, Slc61a1, Slc6a6, Slc6a7, Slc6a8, Slc71a2, Slc72a1, Slc7a1, Slc7a6, Slc8a1, Slc9a6, Slc9a7, Slc9a8, Slco4a1,
Slf1, Slf2, Slfn1, Slfn2, Slfn5, Slk, Slmap, Slx1b, Slx4ip, Smad1, Smad2, Smad4, Smad5, Smad7, Smap1, Smap2, Smarca2, Smarca4, Smarca5, Smarcad1, Smarcb1, Smarcc1, Smarcc2, Smarcd2, Smarcd3,
Smarce1, Smc1a, Smc2, Smc3, Smc4, Smc5, Smc6, Smchd1, Smcr8, Smdt1, Smg1, Smg6, Smg7, Smim10l1, Smim10l2a, Smim12, Smim13, Smim14, Smim15, Smim8, Smox, Smpd1, Smpd4, Smpdl3a, Smpdl3b,
Smtn, Smu1, Smug1, Smurf1, Smurf2, Smyd2, Smyd3, Smyd4, Smyd5, Snai2, Snap23, Snap29, Snapc1, Snapin, Snd1, Snhg4, Snrnp200, Snrpb, Snrpb2, Sntb1, Sntb2, Snw1, Snx12, Snx13, Snx14,
Snx16, Snx17, Snx18, Snx2, Snx24, Snx25, Snx3, Snx30, Snx33, Snx4, Snx5, Snx6, Snx8, Snx9, Soat1, Socs1, Socs2, Socs3, Socs4, Socs5, Socs6, Socs7, Son, Sorbs1, Sorbs2,
Sorl1, Sort1, Sos1, Sos2, Sowahc, Sox18, Sox6, Sox9, Sp1, Sp2, Sp3, Sp4, Spag7, Spag9, Sparcl1, Spart, Spast, Spata1, Spata13, Spats2, Spcs2, Spcs3, Specc1, Spen, Spg21,
Spg7, Spin4, Spindoc, Spn, Spock2, Spop, Spopl, Spp1, Sppl2a, Sppl2b, Sppl3, Spr, Spred1, Spred3, Spring1, Spry2, Spsb1, Spta1, Sptan1, Sptb, Sptbn1, Sptlc1, Sptlc2, Sptssa, Spty2d1,
Sqle, Sqor, Sqstm1, Srbd1, Srcap, Srd5a1, Srd5a3, Srebf1, Srebf2, Srek1, Srek1ip1, Srf, Srgap2, Srgn, Sri, Srp14, Srp54c, Srp68, Srp72, Srp9, Srpk1, Srpk2, Srpra, Srprb, Srrm1,
Srrm2, Srrt, Srsf1, Srsf10, Srsf11, Srsf2, Srsf5, Srsf6, Srsf9, Srxn1, Ss18, Ss18l1, Ssb, Ssbp2, Ssbp3, Ssh1, Ssh2, Ssh3, Sspn, Ssr1, Ssr3, Ssrp1, Ssu72, St13, St3gal1,
St3gal4, St3gal5, St3gal6, St6gal1, St6galnac4, St8sia1, St8sia4, Stab1, Stag1, Stag2, Stam, Stam2, Stap2, Stard13, Stard3nl, Stard4, Stard5, Stard6, Stard7, Stat1, Stat2, Stat4, Stat5a, Stat5b, Stat6,
Stau1, Stc1, Steep1, Stil, Stim2, Stimate, Stip1, Stk11, Stk17b, Stk24, Stk26, Stk3, Stk35, Stk38, Stk38l, Stk39, Stk4, Stom, Ston2, Stradb, Strbp, Strip1, Strip2, Strn, Strn3,
Strn4, Stt3a, Stt3b, Stx12, Stx16, Stx17, Stx6, Stx7, Stxbp2, Stxbp3, Stxbp5, Styxl2, Sub1, Sucla2, Suco, Sufu, Sulf2, Sumf1, Sumo1, Sun1, Sun2, Suox, Supt16, Supt20, Supt3,
Supt5, Supt6, Supt7l, Supv3l1, Surf1, Surf4, Susd3, Susd6, Suv39h1, Suv39h2, Suz12, Svil, Swap70, Swt1, Syce2, Syde1, Syk, Syncrip, Syne1, Syne2, Syne3, Syne4, Syngr2, Synj1, Synj2,
Synj2bp, Synpo2, Synpo2l, Synrg, Sypl1, Syt11, Szrd1, Szt2, Tab2, Tab3, Tacc1, Tacc2, Tacc3, Tada2b, Taf1, Taf13, Taf1b, Taf1d, Taf2, Taf3, Taf4, Taf6, Taf7, Taf9b, Tagln2,
Tanc1, Tanc2, Tango2, Tank, Taok1, Taok2, Taok3, Tap1, Tap2, Tapt1, Tarbp2, Tardbp, Tars1, Tasl2, Tasor2, Tasp1, Tax1bp1, Tbc1d1, Tbc1d12, Tbc1d14, Tbc1d15, Tbc1d20, Tbc1d22b, Tbc1d2b, Tbc1d30,
Tbc1d32, Tbc1d4, Tbc1d8, Tbc1d8b, Tbc1d9b, Tbcb, Tbccd1, Tbcd, Tbce, Tbcel, Tbck, Tbk1, Tbkbp1, Tbl1x, Tbl1xr1, Tbp, Tbrg1, Tbrg4, Tbx2, Tbx20, Tbx21, Tbx3, Tcaim, Tcap, Tcea1,
Tceal9, Tceanc, Tceanc2, Tcerg1, Tcf12, Tcf20, Tcf25, Tcf4, Tcf7, Tcirg1, Tcp1, Tcp11l2, Tdp2, Tdrd7, Tead1, Tec, Tecpr1, Tef, Tefm, Tek, Tent2, Tent4a, Tent4b, Tent5a, Tent5c,
Tep1, Tepsin, Terf1, Terf2ip, Tes, Tes3-ps, Tet1, Tet2, Tet3, Tex10, Tex2, Tex261, Tfam, Tfap4, Tfb1m, Tfdp1, Tfdp2, Tfe3, Tfeb, Tfg, Tfip11, Tfrc, Tgds, Tgfb3, Tgfbr1,
Tgfbr2, Tgfbr3, Tgif1, Tgif2, Tgm2, Tgoln1, Tgs1, Thada, Thap1, Thap11, Thap2, Thap4, Them6, Themis, Thg1l, Thoc1, Thoc2, Thoc5, Thoc6, Thop1, Thra, Thumpd1, Thumpd3, Thyn1, Tia1,
Tial1, Tiam1, Tie1, Tigar, Tigd2, Tigd3, Timeless, Timm10b, Timm17b, Timm44, Timp2, Timp3, Timp4, Tinf2, Tiparp, Tirap, Tjp2, Tjp3, Tk1, Tk2, Tkfc, Tkt, Tlcd3a, Tlcd4, Tle1,
Tle4, Tlk1, Tlk2, Tln1, Tln2, Tlnrd1, Tlr4, Tm6sf1, Tm9sf2, Tm9sf3, Tm9sf4, Tma7, Tmbim1, Tmbim6, Tmc7, Tmc8, Tmcc1, Tmcc3, Tmco1, Tmco6, Tmed5, Tmed7, Tmed8, Tmem106b, Tmem109,
Tmem11, Tmem117, Tmem123, Tmem126b, Tmem127, Tmem128, Tmem129, Tmem131, Tmem131l, Tmem135, Tmem143, Tmem150c, Tmem154, Tmem156, Tmem161b, Tmem163, Tmem164, Tmem165, Tmem167, Tmem167b, Tmem168, Tmem170, Tmem170b, Tmem18, Tmem181a,
Tmem182, Tmem186, Tmem209, Tmem214, Tmem219, Tmem230, Tmem234, Tmem243, Tmem245, Tmem248, Tmem256, Tmem259, Tmem33, Tmem38a, Tmem38b, Tmem39b, Tmem41a, Tmem45a, Tmem50b, Tmem59, Tmem60, Tmem63b, Tmem64, Tmem65, Tmem68,
Tmem69, Tmem70, Tmem71, Tmem86a, Tmem87a, Tmem87b, Tmem94, Tmem97, Tmem9b, Tmf1, Tmod1, Tmod3, Tmpo, Tmppe, Tmsb10, Tmsb4x, Tmtc2, Tmx1, Tmx3, Tmx4, Tnf, Tnfaip1, Tnfaip3, Tnfaip8, Tnfaip8l1,
Tnfaip8l2, Tnfrsf11a, Tnfrsf18, Tnfrsf19, Tnfrsf1a, Tnfrsf1b, Tnfrsf21, Tnfrsf22, Tnfrsf26, Tnfrsf4, Tnfsf10, Tnfsf11, Tnfsf12, Tnfsf8, Tnik, Tnks, Tnks2, Tnnc1, Tnni3k, Tnpo1, Tnpo2, Tnpo3, Tnrc18, Tnrc6b, Tnrc6c,
Tns1, Tns2, Tns3, Tns4, Tob1, Tob2, Togaram1, Tollip, Tom1l2, Tomm20, Tomm22, Tomm40l, Tomm7, Tomm70a, Top1, Top2a, Top2b, Top3b, Topbp1, Topors, Tor1a, Tor1aip1, Tor1aip2, Tor1b, Tor3a,
Tor4a, Tox, Tox4, Tpcn1, Tpcn2, Tpd52, Tpd52l2, Tpi1, Tpm1, Tpm3, Tpm3-rs7, Tpp1, Tpp2, Tpr, Tprg1l, Tpx2, Tra2a, Tradd, Traf3ip2, Traf6, Traf7, Trafd1, Trak1, Trak2, Tram1,
Trap1, Trappc10, Trappc11, Trappc12, Trappc13, Trappc14, Trappc3, Trappc4, Trappc5, Trappc8, Trat1, Trdmt1, Trem2, Trib1, Trim13, Trim16, Trim21, Trim23, Trim25, Trim27, Trim28, Trim30d, Trim32, Trim33, Trim35,
Trim36, Trim37, Trim41, Trim44, Trim54, Trim55, Trim59, Trim63, Trim72, Trio, Trip10, Trip11, Trip12, Trip13, Trmt10b, Trmt11, Trmt1l, Trmt5, Trmt6, Trp53, Trp53bp2, Trp53inp1, Trp53inp2, Trpc4ap, Trpm7,
Trps1, Trpv2, Trrap, Trub2, Tsc1, Tsc2, Tsc22d2, Tsc22d3, Tsg101, Tshz1, Tspan12, Tspan9, Tspyl1, Tspyl3, Tspyl4, Tsr1, Ttbk2, Ttc13, Ttc14, Ttc17, Ttc21b, Ttc3, Ttc33, Ttc39b, Ttc4,
Ttc7, Ttc7b, Ttc8, Ttc9c, Tti1, Ttll12, Ttll4, Ttn, Ttpal, Tuba4a, Tubb4b, Tubb5, Tubb6, Tubd1, Tube1, Tubg1, Tubgcp5, Tubgcp6, Tuft1, Tusc2, Tut4, Tut7, Tvp23b, Twf1, Twf2,
Twsg1, Txlna, Txlnb, Txndc11, Txndc12, Txndc16, Txndc17, Txndc5, Txndc9, Txnip, Txnl1, Txnrd1, Tyk2, Tyms, U2af2, U2surp, Uba1, Uba2, Uba3, Uba5, Uba6, Ubac1, Ubald2, Ubap1, Ubap2,
Ubap2l, Ubash3a, Ubash3b, Ubc, Ube2a, Ube2b, Ube2d1, Ube2d3, Ube2e1, Ube2e2, Ube2f, Ube2g1, Ube2g2, Ube2h, Ube2j1, Ube2k, Ube2l3, Ube2m, Ube2o, Ube2q1, Ube2q2, Ube2r2, Ube2v2, Ube2w, Ube2z,
Ube3a, Ube3b, Ube3c, Ube4a, Ube4b, Ubfd1, Ubiad1, Ubl3, Ubl4a, Ubn1, Ubn2, Ubp1, Ubqln1, Ubqln2, Ubqln4, Ubr1, Ubr2, Ubr4, Ubr5, Ubr7, Ubtf, Ubxn2b, Ubxn4, Ubxn7, Ubxn8,
Uchl5, Uck2, Ucp2, Ufd1, Ufl1, Ufsp2, Ugcg, Ugdh, Ugp2, Ugt1a7c, Uhmk1, Uhrf2, Ulk1, Ulk2, Umad1, Umps, Unc13d, Unc45b, Unc50, Unc5cl, Unc93b1, Unk, Unkl, Upf1, Upf2,
Uqcc3, Uqcc6, Uqcrb, Uqcrc1, Uqcrc2, Uqcrh, Urb2, Urgcp, Uri1, Urod, Usf1, Usf3, Uso1, Usp10, Usp12, Usp13, Usp14, Usp15, Usp16, Usp18, Usp19, Usp21, Usp22, Usp24, Usp25,
Usp28, Usp3, Usp31, Usp32, Usp33, Usp34, Usp36, Usp37, Usp38, Usp4, Usp40, Usp42, Usp45, Usp47, Usp49, Usp5, Usp53, Usp6nl, Usp7, Usp8, Usp9x, Uspl1, Utp15, Utp18, Utp20,
Utp23, Utp6, Utrn, Uty, Uxs1, Vac14, Vamp2, Vapa, Vapb, Vars1, Vasp, Vat1, Vav2, Vbp1, Vcl, Vcpip1, Vcpkmt, Vdac1, Vdac2, Vegfa, Vegfc, Vezf1, Vgll4, Vhl, Vim,
Virma, Vldlr, Vma12, Vma21, Vmn1r66, Vmp1, Vps13a, Vps13b, Vps13c, Vps13d, Vps18, Vps25, Vps26a, Vps26b, Vps26c, Vps29, Vps33a, Vps35, Vps35l, Vps37a, Vps37c, Vps39, Vps4b, Vps50, Vps52,
Vps53, Vps54, Vrk1, Vrk3, Vta1, Vwa5a, Vwa8, Wac, Wapl, Wars1, Was, Wasf2, Washc4, Washc5, Wasl, Wbp11, Wbp1l, Wbp4, Wdcp, Wdfy1, Wdfy2, Wdfy3, Wdfy4, Wdr1, Wdr13,
Wdr19, Wdr20, Wdr26, Wdr3, Wdr33, Wdr35, Wdr37, Wdr43, Wdr44, Wdr45, Wdr45b, Wdr47, Wdr48, Wdr59, Wdr6, Wdr7, Wdr75, Wdr76, Wdr81, Wdr82, Wdr83os, Wdr89, Wdtc1, Wee1, Wfs1,
Wipf2, Wipf3, Wipi1, Wipi2, Wiz, Wls, Wrn, Wrnip1, Wsb1, Wtap, Wwc2, Wwp1, Xab2, Xaf1, Xbp1, Xdh, Xiap, Xirp1, Xirp2, Xk, Xpnpep1, Xpnpep3, Xpo1, Xpo5, Xpo6,
Xpo7, Xpot, Xpr1, Xrcc2, Xrcc4, Xrcc6, Xrn1, Xrn2, Xtbd1, Xxylt1, Xylt2, Yars2, Ybx1, Yeats2, Yes1, Yif1b, Yipf2, Yipf3, Yipf4, Yipf5, Yipf6, Ylpm1, Yme1l1, Yod1, Ypel2,
Ypel3, Ythdc1, Ythdf1, Ythdf2, Ythdf3, Ywhab, Ywhae, Ywhag, Ywhah, Ywhaz, Yy1, Zap70, Zbed6, Zbtb1, Zbtb10, Zbtb11, Zbtb20, Zbtb21, Zbtb24, Zbtb25, Zbtb26, Zbtb33, Zbtb34, Zbtb35, Zbtb37,
Zbtb38, Zbtb39, Zbtb4, Zbtb41, Zbtb43, Zbtb44, Zbtb46, Zbtb6, Zbtb7a, Zbtb7b, Zbtb8os, Zbtb9, Zc3h12d, Zc3h14, Zc3h4, Zc3h6, Zc3h7b, Zc3h8, Zc3hav1, Zc3hav1l, Zcchc2, Zcchc24, Zcchc3, Zcchc4, Zcchc8,
Zdhhc1, Zdhhc12, Zdhhc13, Zdhhc15, Zdhhc16, Zdhhc17, Zdhhc18, Zdhhc20, Zdhhc21, Zdhhc3, Zdhhc8, Zdhhc9, Zeb1, Zeb2, Zer1, Zfand2a, Zfand3, Zfand5, Zfand6, Zfat, Zfc3h1, Zfhx3, Zfp101, Zfp106, Zfp11,
Zfp111, Zfp119a, Zfp141, Zfp142, Zfp143, Zfp148, Zfp160, Zfp207, Zfp213, Zfp217, Zfp236, Zfp24, Zfp26, Zfp263, Zfp266, Zfp273, Zfp275, Zfp277, Zfp280b, Zfp280c, Zfp280d, Zfp281, Zfp282, Zfp292, Zfp296,
Zfp317, Zfp322a, Zfp329, Zfp354c, Zfp36, Zfp362, Zfp367, Zfp369, Zfp36l1, Zfp36l2, Zfp385b, Zfp39, Zfp395, Zfp407, Zfp408, Zfp410, Zfp414, Zfp422, Zfp438, Zfp445, Zfp451, Zfp456, Zfp46, Zfp462, Zfp472,
Zfp473, Zfp507, Zfp51, Zfp512, Zfp512b, Zfp513, Zfp516, Zfp518a, Zfp518b, Zfp52, Zfp53, Zfp54, Zfp568, Zfp592, Zfp597, Zfp598, Zfp60, Zfp608, Zfp609, Zfp62, Zfp622, Zfp638, Zfp644, Zfp646, Zfp65,
Zfp652, Zfp654, Zfp664, Zfp677, Zfp687, Zfp689, Zfp69, Zfp703, Zfp704, Zfp706, Zfp707, Zfp708, Zfp710, Zfp715, Zfp729a, Zfp729b, Zfp738, Zfp740, Zfp748, Zfp760, Zfp763, Zfp770, Zfp775, Zfp800, Zfp808,
Zfp81, Zfp810, Zfp827, Zfp831, Zfp84, Zfp865, Zfp866, Zfp87, Zfp871, Zfp874a, Zfp874b, Zfp90, Zfp91, Zfp933, Zfp948, Zfp954, Zfp961, Zfpl1, Zfpm1, Zfr, Zfx, Zfyve16, Zfyve21, Zfyve28, Zfyve9,
Zhx1, Zhx2, Zhx3, Zkscan1, Zkscan8, Zmiz1, Zmpste24, Zmym1, Zmym2, Zmym3, Zmym4, Zmym5, Zmynd11, Zmynd8, Znfx1, Zng1, Znhit1, Znrd2, Znrf1, Znrf2, Znrf3, Zpr1, Zranb1, Zranb2, Zscan12,
Zscan22, Zscan26, Zswim3, Zswim4, Zswim7, Zswim8, Zwint, Zxdb, Zxdc, Zyg11b, Zyx, Zzef1, Zzz3

Targets supported by HITS-CLIP, Luciferase Reporter Assay, Other, Western Blot, qPCR (2):
Mapk14, Stat3

Targets supported by HITS-CLIP, qCLASH (40):
- Atad2b (ATPase family, AAA domain containing 2B)
- Atg16l1 (autophagy related 16 like 1)
- Atg2a (autophagy related 2A)
- Atg2b (autophagy related 2B)
- Bmpr2 (bone morphogenetic protein receptor type 2)
- Btrc (beta-transducin repeat containing protein)
- Ccnd1 (cyclin D1)
- Csnk1a1 (casein kinase 1, alpha 1)
- Dmxl1 (Dmx-like 1)
- Dmxl2 (Dmx-like 2)
- Echs1 (enoyl Coenzyme A hydratase, short chain, 1, mitochondrial)
- Eif3f (eukaryotic translation initiation factor 3, subunit F)
- Gba2 (glucosidase beta 2)
- Gramd1b (GRAM domain containing 1B)
- Hbp1 (high mobility group box transcription factor 1)
- Hif1an (hypoxia-inducible factor 1, alpha subunit inhibitor)
- Itpkb (inositol 1,4,5-trisphosphate 3-kinase B)
- Kpnb1 (karyopherin subunit beta 1)
- Mcm3ap (minichromosome maintenance complex component 3 associated protein)
- Mlec (malectin)
- Mylip (myosin regulatory light chain interacting protein)
- Neo1 (neogenin)
- Picalm (phosphatidylinositol binding clathrin assembly protein)
- Polq (polymerase (DNA directed), theta)
- Ppp1r15b (protein phosphatase 1, regulatory subunit 15B)
- Ppp1r8 (protein phosphatase 1, regulatory subunit 8)
- Prpf8 (pre-mRNA processing factor 8)
- Rab11fip1 (RAB11 family interacting protein 1 (class I))
- Ranbp6 (RAN binding protein 6)
- Sgpl1 (sphingosine phosphate lyase 1)
- Slc3a2 (solute carrier family 3 (activators of dibasic and neutral amino acid transport), member 2)
- Snx27 (sorting nexin family member 27)
- Tasor (transcription activation suppressor)
- Tnrc6a (trinucleotide repeat containing 6a)
- Trib2 (tribbles pseudokinase 2)
- Ubr3 (ubiquitin protein ligase E3 component n-recognin 3)
- Wnk1 (WNK lysine deficient protein kinase 1)
- Zbtb18 (zinc finger and BTB domain containing 18)
- Zfyve26 (zinc finger, FYVE domain containing 26)
- Zmat3 (zinc finger matrin type 3)

Targets supported by qCLASH (9):
Arpp19, B630019K06Rik, Dcbld2, Kpna2rt, Mast2, Morf4l1, Pigm, Prdx3, Slc24a3

Targets supported by qPCR (1):
- Bmp4 (bone morphogenetic protein 4)
